Organism: Homo sapiens
Source: Harmonizome dataset PFOCR Pathway Figure Associations 2024
Set type: pathway
Association: protein-pathway associations extracted from figures in published literature
Measurement: association by literature curation

Genes (9):
CD36 FDPS GPX4 HMGCR JAK2 KLHL27 LPCAT3 STAT3 ZMYND8

Gene list: PMC10545798__F8
Cholesterol affects tumor cells by modulating immune responses, ferroptosis, tumor cell stemness, and the DNA damage response (Pathway Figure Optical Character Recognition, )
Study: PMC10545798
Link: https://pfocr.wikipathways.org/figures/PMC10545798__F8.html
